Organism: Homo sapiens
Source: DisGeNET, all sources
Class: Neoplastic Process

Score 0.3 or more (1):
- AXL (AXL receptor tyrosine kinase)

Score 0.1 to 0.3 (1):
NF1

Score below 0.1, mostly text-mined (44):
- CDKN2A (cyclin dependent kinase inhibitor 2A)
- OMG (oligodendrocyte myelin glycoprotein)
- PDGFRA (platelet derived growth factor receptor alpha)
- TP53 (tumor protein p53)
- SUZ12 (SUZ12 polycomb repressive complex 2 subunit)
- CDKN2B-AS1 (CDKN2B and CDKN2A antisense cis and trans regulatory RNA 1)
- ADM (adrenomedullin)
- AHR (aryl hydrocarbon receptor)
- ATM (ATM serine/threonine kinase)
- BUB1B (BUB1 mitotic checkpoint serine/threonine kinase B)
- RUNX1 (RUNX family transcription factor 1)
- CD36 (CD36 molecule (CD36 blood group))
- CD68 (CD68 molecule)
- CMA1 (chymase 1)
- EGFR (epidermal growth factor receptor)
- FN1 (fibronectin 1)
- GLI1 (GLI family zinc finger 1)
- TNC (tenascin C)
- CCN1 (cellular communication network factor 1)
- KIT (KIT proto-oncogene, receptor tyrosine kinase)
- KITLG (KIT ligand)
- NTRK1 (neurotrophic receptor tyrosine kinase 1)
- MAP2K7 (mitogen-activated protein kinase kinase 7)
- PTEN (phosphatase and tensin homolog)
- S100A1 (S100 calcium binding protein A1)
- S100A9 (S100 calcium binding protein A9)
- S100B (S100 calcium binding protein B)
- SMARCB1 (SWI/SNF related BAF chromatin remodeling complex subunit B1)
- SOS1 (SOS Ras/Rac guanine nucleotide exchange factor 1)
- SOX9 (SRY-box transcription factor 9)
- SPP1 (secreted phosphoprotein 1)
- TAGLN (transgelin)
- TNXB (tenascin XB)
- TOP2A (DNA topoisomerase II alpha)
- CCN5 (cellular communication network factor 5)
- CCN4 (cellular communication network factor 4)
- ABCG2 (ATP binding cassette subfamily G member 2 (JR blood group))
- BRD4 (bromodomain containing 4)
- SMUG1 (single-strand-selective monofunctional uracil-DNA glycosylase 1)
- CD274 (CD274 molecule)
- ATAD5 (ATPase family AAA domain containing 5)
- UHMK1 (U2AF homology motif kinase 1)
- SPRED1 (sprouty related EVH1 domain containing 1)
- MIR486-1 (microRNA 486-1)

Disease: Plexiform Neurofibroma
UMLS: C0206728
